Organism: Homo sapiens
Source: DSigDB
Evidence: approved drug, PubChem bioassay activity

Targets (2):
- PDE3B (phosphodiesterase 3B)
- PDE3A (phosphodiesterase 3A)

Compound: ANAGRELIDE HYDROCHLORIDE
